Organism: Homo sapiens
Source: ChEA3 tissue library, other lower GI
Content: genes co-expressed with the factor in samples of this tissue

Co-expressed genes (300):
ZNF571, ERBB4, PPHLN1, SOX5, FAM120C, ZNF585B, ANKEF1, ZNF507, HDAC9, ZNF420, KLHL14, TRMT5, ZNF93, CAPS2, ZNF780A, USP25, ASB4, ZNF717, PPAT, HTRA4, BEND6, GGNBP1, ZFP28, ZNF780B, PIAS2,
FXR1, MTCYBP14, ACSM2A, PIGN, CSRNP3, PFN1P2, WWC2, PTPN13, RP11-241F15.3, CPN2, ORC3, MED21, WDR89, IMPG2, ZNF607, USP45, TPRXL, RP11-526A4.1, DNM3, ALG10B, CCSAP, LLNLR-285B5.1, RTKN2, LECT2, CSE1L,
CHM, FBXO24, SPIN4, PUS7L, KCNV1, MSANTD4, B3GAT1, POT1, APLF, ZNF441, RASSF8, CRNKL1, ZNF680, AMN1, RPRD1A, STON2, ZNF254, URI1, VEPH1, KLHL11, PDE6C, RPS4XP5, AGK, FSBP, RP11-255H23.2,
RP11-507K12.1, RAB11FIP2, KRAS, CNKSR2, ASF1A, ZNF37A, NUDT13, IGFL4, RAD50, FANCM, LRRC37A3, NLN, USP31, TECRL, CBLL1, DYNAP, ZNF260, ZPBP2, KIFAP3, CLHC1, IPO11, USP37, TEX35, CAMSAP2, REST,
SENP1, CDC73, WRN, GLYAT, HEATR1, ZNF559-ZNF177, RP11-453N18.1, WNK3, ZNF17, CCDC138, C21orf91, TMEM260, KLHL7, SAMD12, CCDC91, PRMT3, TPH2, NPAP1, ZCCHC7, MTAP, GTF3C3, EBLN2, AL596220.1, GULP1, KRABD5,
GRIP1, G2E3, ZNF37BP, RIC8B, OR11A1, ANKRD20A19P, ZKSCAN2, ZNF480, PGBD2, TRIM33, IQCF3, MCM9, TMED8, NIN, NANP, GLIS3, TAF1A, ACSM2B, BMPR1B, KATNAL2, ZXDA, NAALADL2, NRG4, CFL1P1, FAM151B,
WHAMMP2, ZNF41, MTERF1, RP11-526D8.11, AC000367.1, CLOCK, CTC-471F3.5, BMS1P22, CDH12P2, WDHD1, FZD6, HDX, RP11-749H20.3, ZNF736, WFDC11, ZNF852, PTPN4, GCSAML, PHTF1, AGGF1P8, DPRXP1, ZNF614, EPHA6, ZNF140, SLC39A10,
ANGEL2, RP11-271K11.5, PABPC4L, KANSL1L, ZNF107, RAD51B, PHF6, TPK1, ERCC6L, HOMER1, ZNF184, TRIM23, RLIG1, ARHGAP29, ZNF29P, AHCTF1, CTTNBP2, RP11-484L7.2, ZNF493, DPY19L2P1, DELEC1, ZNF443, ZNF286A, POTEC, RPL12P29,
TDP1, TRAPPC3L, ZNF569, RFX3, ANKRD61, INTS13, FAM169A, ZNF627, SUV39H2, NAA25, RP5-864K19.6, ZMYM1, FIG4, SMC6, YIPF6, EFCAB7, HERC5, DDHD1, NIF3L1, ICE2, MCM8, MID1, ERCC6, TSNAX-DISC1, BCAT1,
MAP4K5, ZNF146, STK3, CHML, RP11-313J2.1, OSGEPL1, PSMD6, LARS1, CEP70, SLFN12, ZNF519, MSL2, AASDHPPT, DCBLD2, ENPP5, C3orf49, FPGT-TNNI3K, SSPN, RP11-29O13.1, ATPSCKMT, LMBR1, LRP1B, RMP64, CRYZP1, PIK3C3,
WDR35, MASP2, EPHA7, CCNYL2, RGR, ZNF727, ZNF529, TUBE1, STRBP, ZNF709, AACSP1, CH17-64J14.4, ZNF280B, USP46, TSEN15, GYPE, ZNF81, MCTS2, RP11-342L8.2, CPSF2, ZNF354C, RP11-548H18.2, FIRRM, HSPBAP1, RUFY2,
GUF1, FAM185BP, LRP8, CFAP69, FZD3, NEK1, AKR1B15, ZDHHC15, ZNF721, INSL4, CTD-2062A1.2, CBR4, XPR1, RP11-9J18.1, QSER1, RP11-316K19.3, LSM14A, RC3H1, AC007000.10, UTP25, UGGT2, IFT70A, CCNT1, ARL6, REPS2

Transcription factor: ZNF585A (zinc finger protein 585A)
